Relations of Homo sapiens RTCB in MSigDB transcription factor motif sets, through Pathway Commons

RTCB has its expression controlled by FOXO4; LHX3; NRF1; TCF3; VSX1.